MIR371B
Homo sapiens, miEAA, NPInter mature

microRNAs (8):
hsa-miR-431-5p, hsa-miR-490-3p, hsa-miR-216a-3p, hsa-miR-204-3p, hsa-miR-211-3p, hsa-miR-135b-5p, hsa-miR-6504-3p, hsa-miR-3064-3p
